Organism: Candida tropicalis MYA-3404
Source: Gene Ontology annotations
Aspect: biological process
Evidence codes: IEA electronic annotation

Genes annotated directly: acts upstream of or within, IEA (6):
CTRG_04542 ERF1 CTRG_00324 CTRG_01771 CTRG_04532 SUP35

GO term: translational termination
The process resulting in the release of a polypeptide chain from the ribosome, usually in response to a termination codon (UAA, UAG, or UGA in the universal genetic code).
Identifier: GO:0006415
Synonyms: translation termination; translational complex disassembly
Parent terms: is a protein-containing complex disassembly; part of translation
